Set: Role of LAT2/NTAL/LAB on calcium mobilization
Species: Homo sapiens
Database: Harmonizome dataset Reactome Pathways 2014
Link: http://www.reactome.org/PathwayBrowser/#/R-HSA-2730905
Set type: pathway

Genes (138):
AGO1 AGO2 AGO3 AGO4 AKT1 AKT1S1 AKT2 AKT3 BAD BTC CASP9 CD19 CD28 CD80 CD86 CDKN1A CDKN1B CHUK CREB1 EGF EGFR ERBB2 ERBB3 ERBB4 EREG
FGF1 FGF10 FGF16 FGF17 FGF18 FGF19 FGF2 FGF20 FGF22 FGF23 FGF3 FGF4 FGF5 FGF6 FGF7 FGF8 FGF9 FGFR1 FGFR2 FGFR3 FGFR4 FOXO1 FOXO3 FOXO4 FRS2
FYN GAB1 GAB2 GRB2 GSK3A GSK3B HBEGF IGHE IGHV7-81 IGKC IGKV1-5 IGKV4-1 IGLC1 IGLC2 IGLC3 IGLC6 IGLC7 IGLV1-36 IGLV1-40 IGLV1-44 IGLV10-54 IGLV11-55 IGLV2-11 IGLV2-18 IGLV2-23
IGLV2-33 IGLV3-12 IGLV3-16 IGLV3-22 IGLV3-25 IGLV3-27 IGLV4-3 IGLV4-60 IGLV4-69 IGLV5-37 IGLV5-45 IGLV7-43 IGLV7-46 IGLV8-61 IRS1 IRS2 KIT KITLG KL KLB LAT2 LCK LYN MAPKAP1 MDM2
MIR26A1 MIR26A2 MLST8 MOV10 MTOR NR4A1 NRG1 NRG2 NRG3 NRG4 PDGFA PDGFB PDGFRA PDGFRB PDPK1 PHLPP1 PHLPP2 PIK3CA PIK3CB PIK3CD PIK3R1 PIK3R2 PIK3R3 PTEN PTPN11
RICTOR RPS6KB2 SHC1 SOS1 SYK THEM4 TNRC6A TNRC6B TNRC6C TRAT1 TRIB3 TSC2 VAV1
